Organism: Rattus norvegicus
Source: Rat Genome Database, Mammalian Phenotype annotations

Genes whose perturbation gives this phenotype (6):
- Cd40 (CD40 molecule): PMID:27692815
- Mmp2 (matrix metallopeptidase 2): PMID:37643020
- Ets1 (ETS proto-oncogene 1, transcription factor): PMID:31932071
- Mmp9 (matrix metallopeptidase 9): PMID:37423509
- Ccl2 (C-C motif chemokine ligand 2): PMID:41833640
- Aire (autoimmune regulator): PMID:29959280

Phenotype: decreased circulating creatinine level
less than the normal blood concentration of this product of creatine catabolism; abnormal levels indicative of renal dysfunction
Identifier: MP:0005554
Synonyms: reduced circulating creatinine level
Parent terms: is a abnormal circulating creatinine level; is a decreased circulating amino acid level
